GO term: mitochondrial fragmentation involved in apoptotic process
Species: Dictyostelium discoideum
Database: Gene Ontology annotations
Description: The change in the morphology of the mitochondria in an apoptotic cell from a highly branched network to a fragmented vesicular form.
Identifier: GO:0043653
Parent terms: is a apoptotic mitochondrial changes
Aspect: biological process
Evidence codes: IDA direct assay

Genes annotated directly (1):
- atg1 (ULK family protein kinase): involved in, IDA PMID:39056773
